Organism: Mus musculus
Source: miEAA, GO Annotations indirect mature

microRNAs (1):
- mmu-miR-181a-5p

microRNA set: regulation of positive thymic T cell selection (GO:1902232)
